microRNA set: ATAD3B
Species: Homo sapiens
Database: miEAA, miRTarBase mature

microRNAs (1):
hsa-let-7b-5p
